Compound: RO-31-8220
Species: Homo sapiens
Database: DSigDB
Evidence: kinase inhibitor profiling, MRC panel

Targets (54):
- AKT1 (AKT serine/threonine kinase 1): 13.0% of control activity at 1.00uM; 2.0% of control activity at 10.00uM
- AKT2 (AKT serine/threonine kinase 2): 13.0% of control activity at 1.00uM; 4.0% of control activity at 10.00uM
- BRSK2 (BR serine/threonine kinase 2): 15.0% of control activity at 10.00uM
- BTK (Bruton tyrosine kinase): 10.0% of control activity at 10.00uM
- CAMK1 (calcium/calmodulin dependent protein kinase I): 11.0% of control activity at 10.00uM
- CAMKK2 (calcium/calmodulin dependent protein kinase kinase 2): 13.0% of control activity at 1.00uM; 5.0% of control activity at 10.00uM
- CDK2 (cyclin dependent kinase 2): 3.0% of control activity at 0.10uM; 4.0% of control activity at 1.00uM; 3.0% of control activity at 10.00uM
- CHEK1 (checkpoint kinase 1): 12.0% of control activity at 1.00uM; 5.0% of control activity at 10.00uM
- CHEK2 (checkpoint kinase 2): 6.0% of control activity at 10.00uM
- CLK2 (CDC like kinase 2): 1.0% of control activity at 1.00uM; 0.0% of control activity at 10.00uM
- DAPK1 (death associated protein kinase 1): 6.0% of control activity at 10.00uM
- DYRK1A (dual specificity tyrosine phosphorylation regulated kinase 1A): 4.0% of control activity at 1.00uM; 3.0% of control activity at 10.00uM
- DYRK3 (dual specificity tyrosine phosphorylation regulated kinase 3): 3.0% of control activity at 10.00uM
- ERBB4 (erb-b2 receptor tyrosine kinase 4): 15.0% of control activity at 10.00uM
- FGFR1 (fibroblast growth factor receptor 1): 13.0% of control activity at 10.00uM
- FLT1 (fms related receptor tyrosine kinase 1): 5.0% of control activity at 1.00uM; 2.0% of control activity at 10.00uM
- GSK3B (glycogen synthase kinase 3 beta): 4.0% of control activity at 0.10uM; 1.0% of control activity at 1.00uM; 1.0% of control activity at 10.00uM
- HIPK1 (homeodomain interacting protein kinase 1): 8.0% of control activity at 10.00uM
- HIPK2 (homeodomain interacting protein kinase 2): 14.0% of control activity at 1.00uM; 8.0% of control activity at 10.00uM
- HIPK3 (homeodomain interacting protein kinase 3): 15.0% of control activity at 10.00uM
- IGF1R (insulin like growth factor 1 receptor): 2.0% of control activity at 10.00uM
- LCK (LCK proto-oncogene, Src family tyrosine kinase): 12.0% of control activity at 10.00uM
- MAP2K1 (mitogen-activated protein kinase kinase 1): 7.0% of control activity at 10.00uM
- MAP2K2 (mitogen-activated protein kinase kinase 2): 7.0% of control activity at 10.00uM
- MAP3K11 (mitogen-activated protein kinase kinase kinase 11): 7.0% of control activity at 1.00uM; 3.0% of control activity at 10.00uM
- MAP3K7 (mitogen-activated protein kinase kinase kinase 7): 8.0% of control activity at 10.00uM
- MAP3K9 (mitogen-activated protein kinase kinase kinase 9): 14.0% of control activity at 10.00uM
- MAP4K2 (mitogen-activated protein kinase kinase kinase kinase 2): 15.0% of control activity at 1.00uM; 4.0% of control activity at 10.00uM
- MAPK15 (mitogen-activated protein kinase 15): 3.0% of control activity at 1.00uM; 3.0% of control activity at 10.00uM
- MARK2 (microtubule affinity regulating kinase 2): 11.0% of control activity at 10.00uM
- MINK1 (misshapen like kinase 1): 9.0% of control activity at 1.00uM; 3.0% of control activity at 10.00uM
- MYLK (myosin light chain kinase): 11.0% of control activity at 1.00uM; 3.0% of control activity at 10.00uM
- NTRK1 (neurotrophic receptor tyrosine kinase 1): 7.0% of control activity at 1.00uM; 1.0% of control activity at 10.00uM
- NUAK1 (NUAK family kinase 1): 4.0% of control activity at 10.00uM
- PDK1 (pyruvate dehydrogenase kinase 1): 10.0% of control activity at 10.00uM
- PHKA2 (phosphorylase kinase regulatory subunit alpha 2): 8.0% of control activity at 1.00uM; 4.0% of control activity at 10.00uM
- PIM1 (Pim-1 proto-oncogene, serine/threonine kinase): 6.0% of control activity at 1.00uM; 4.0% of control activity at 10.00uM
- PIM2 (Pim-2 proto-oncogene, serine/threonine kinase): 14.0% of control activity at 1.00uM; 4.0% of control activity at 10.00uM
- PIM3 (Pim-3 proto-oncogene, serine/threonine kinase): 11.0% of control activity at 0.10uM; 1.0% of control activity at 10.00uM
- PKN2 (protein kinase N2): 8.0% of control activity at 0.10uM; 3.0% of control activity at 1.00uM; 1.0% of control activity at 10.00uM
- PRKACA (protein kinase cAMP-activated catalytic subunit alpha): 4.0% of control activity at 10.00uM
- PRKCA (protein kinase C alpha): 3.0% of control activity at 0.10uM; 4.0% of control activity at 1.00uM; 1.0% of control activity at 10.00uM
- PRKCZ (protein kinase C zeta): 6.0% of control activity at 1.00uM; 3.0% of control activity at 10.00uM
- RPS6KA1 (ribosomal protein S6 kinase A1): 11.0% of control activity at 0.10uM; 4.0% of control activity at 1.00uM; 2.0% of control activity at 10.00uM
- RPS6KA3 (ribosomal protein S6 kinase A3): 3.0% of control activity at 0.10uM; 1.0% of control activity at 1.00uM; 1.0% of control activity at 10.00uM
- RPS6KA5 (ribosomal protein S6 kinase A5): 12.0% of control activity at 0.10uM; 1.0% of control activity at 1.00uM; 0.0% of control activity at 10.00uM
- RPS6KB1 (ribosomal protein S6 kinase B1): 2.0% of control activity at 1.00uM; 2.0% of control activity at 10.00uM
- SGK1 (serum/glucocorticoid regulated kinase 1): 6.0% of control activity at 1.00uM; 2.0% of control activity at 10.00uM
- SRPK1 (SRSF protein kinase 1): 6.0% of control activity at 10.00uM
- STK26 (serine/threonine kinase 26): 15.0% of control activity at 10.00uM
- STK3 (serine/threonine kinase 3): 8.0% of control activity at 10.00uM
- STK33 (serine/threonine kinase 33): 10.0% of control activity at 1.00uM; 7.0% of control activity at 10.00uM
- TAOK1 (TAO kinase 1): 7.0% of control activity at 10.00uM
- TBK1 (TANK binding kinase 1): 6.0% of control activity at 10.00uM
